19S-hydroxy-5Z,8Z,11Z,14Z-eicosatetraenoic acid (HMDB11136)
Homo sapiens, Enrichr library HMDB Metabolites

Set type: enzymes and proteins linked to a metabolite
Resource: http://www.hmdb.ca/downloads

Genes (23):
- CYP2E1 (cytochrome P450 family 2 subfamily E member 1)
- CYP2C9 (cytochrome P450 family 2 subfamily C member 9)
- CYP2A6 (cytochrome P450 family 2 subfamily A member 6)
- CYP2A7 (cytochrome P450 family 2 subfamily A member 7)
- CYP3A7 (cytochrome P450 family 3 subfamily A member 7)
- CYP2C19 (cytochrome P450 family 2 subfamily C member 19)
- CYP2A13 (cytochrome P450 family 2 subfamily A member 13)
- CYP4B1 (cytochrome P450 family 4 subfamily B member 1)
- CYP2S1 (cytochrome P450 family 2 subfamily S member 1)
- CYP1B1 (cytochrome P450 family 1 subfamily B member 1)
- CYP2J2 (cytochrome P450 family 2 subfamily J member 2)
- CYP1A1 (cytochrome P450 family 1 subfamily A member 1)
- CYP19A1 (cytochrome P450 family 19 subfamily A member 1)
- CYP3A4 (cytochrome P450 family 3 subfamily A member 4)
- CYP1A2 (cytochrome P450 family 1 subfamily A member 2)
- CYP2C8 (cytochrome P450 family 2 subfamily C member 8)
- CYP4X1 (cytochrome P450 family 4 subfamily X member 1)
- CYP2B6 (cytochrome P450 family 2 subfamily B member 6)
- CYP3A43 (cytochrome P450 family 3 subfamily A member 43)
- CYP2D6 (cytochrome P450 family 2 subfamily D member 6 (gene/pseudogene))
- CYP3A5 (cytochrome P450 family 3 subfamily A member 5)
- CYP2F1 (cytochrome P450 family 2 subfamily F member 1)
- CYP4Z1 (cytochrome P450 family 4 subfamily Z member 1)
